# multivesicular body sorting pathway

Organism: Canis lupus familiaris
Source: Gene Ontology annotations
Aspect: biological process
Evidence codes: IBA biological aspect of ancestor; IEA electronic annotation

A vesicle-mediated transport process in which transmembrane proteins are ubiquitylated to facilitate their entry into luminal vesicles of multivesicular bodies (MVBs); upon subsequent fusion of MVBs with lysosomes or vacuoles, the cargo proteins are degraded.

Genes annotated directly (1):
- EXPH5 (exophilin 5): involved in, IBA; IEA

Genes annotated directly: involved in, IEA (12):
CHMP1A, CHMP2A, CHMP2B, CHMP3, CHMP4A, CHMP4C, CHMP7, RAB27A, SNF8, SYTL4, VPS25, VTA1

Further genes annotated to more specific terms (17):
LEPROT, VCP, SORT1, VPS4A, VPS28, MVB12A, VPS36, SNX32, CHMP4B, RILP, PTPN23, LEPROTL1, STAM, RUFY4, LYST, A0A8I3S365, CHMP5

Identifier: GO:0071985
Parent terms: is a vesicle-mediated transport
Child terms with annotated genes: endosome transport via multivesicular body sorting pathway (27)
